# cysteine dioxygenase activity

Organism: Canis lupus familiaris
Source: Gene Ontology annotations
Aspect: molecular function
Evidence codes: IBA biological aspect of ancestor; IEA electronic annotation

Catalysis of the reaction: L-cysteine + O2 = 3-sulfino-L-alanine + H+.

Genes annotated directly (1):
- CDO1 (cysteine dioxygenase type 1): enables, IEA; IBA

Identifier: GO:0017172
Parent terms: is a oxidoreductase activity, acting on single donors with incorporation of molecular oxygen, incorporation of two atoms of oxygen
